Disease: tooth agenesis
Species: Homo sapiens
Database: Alliance of Genome Resources disease annotations
Description: A tooth disease characterized by failure to develop one or more missing teeth.
Identifier: DOID:0050591
Synonyms: familial tooth agenesis; hypodontia; oligodontia; reduced number of teeth; selective tooth agenesis
Parent terms: is a Tooth Abnormalities
Child terms with annotated genes: ADULT syndrome (1); anodontia (21)
Evidence codes: IAGP association of genotype and phenotype; IEA electronic annotation

Associated genes (4):
- BMP2 (bone morphogenetic protein 2): implicated, IAGP PMID:23079991
- BMP4 (bone morphogenetic protein 4): implicated, IAGP PMID:26166641; IAGP PMID:23079991
- MSX1 (msh homeobox 1): implicated via orthology, IEA based on Msx1 (Mmu) | implicated, IAGP
- PAX9 (paired box 9): implicated via orthology, IEA based on Pax9 (Mmu) | implicated, IAGP

Associated genes: implicated, IAGP (6):
EDA, GREM2, LRP6, TSPEAR, WNT10A, WNT10B

Further genes annotated to more specific terms (19):
- ANTXR1 (ANTXR cell adhesion molecule 1)
- CST6 (cystatin E/M)
- DKK1 (dickkopf Wnt signaling pathway inhibitor 1)
- EDAR (ectodysplasin A receptor)
- EDARADD (EDAR associated via death domain)
- GLI3 (GLI family zinc finger 3)
- HMGN2 (high mobility group nucleosomal binding domain 2)
- IKBKG (inhibitor of nuclear factor kappa B kinase regulatory subunit gamma)
- KDF1 (keratinocyte differentiation factor 1)
- LEF1 (lymphoid enhancer binding factor 1)
- MMP13 (matrix metallopeptidase 13)
- MMP9 (matrix metallopeptidase 9)
- NFKBIA (NFKB inhibitor alpha)
- PITX2 (paired like homeodomain 2)
- POLR3A (RNA polymerase III subunit A)
- POLR3GL (RNA polymerase III subunit GL)
- SHH (sonic hedgehog signaling molecule)
- TP63 (tumor protein p63)
- TRAF6 (TNF receptor associated factor 6)
